# 4,5,6,7-tetrabromobenzimidazole

Organism: Homo sapiens
Source: DSigDB
Evidence: PubChem bioassay activity

Targets (1):
- ATAD5 (ATPase family AAA domain containing 5): Potency 4.609 uM
